Organism: Homo sapiens
Source: Human Protein Atlas

Genes (277):
- IGLC7: (group enriched, 773.0 nCPM)
- CPNE5 (copine 5): (cell type enhanced, 159.0 nCPM)
- BHLHA15: (cell type enhanced, 51.6 nCPM)
- CEP128: (cell type enhanced, 461.2 nCPM)
- SSR4: (cell type enhanced, 6648.2 nCPM)
- PIK3CG: (cell type enhanced, 146.5 nCPM)
- KLHL14: (cell type enhanced, 57.5 nCPM)
- IGLV2-23: (cell type enriched, 62.2 nCPM)
- IGKV6-21: (group enriched, 1.5 nCPM)
- APOBEC3G: (cell type enhanced, 81.9 nCPM)
- GPRC5D: (cell type enhanced, 37.8 nCPM)
- LOC102723407: (cell type enriched, 30.7 nCPM)
- RHOH: (cell type enhanced, 723.3 nCPM)
- IGHV3-66: (cell type enriched, 12.5 nCPM)
- IGKC: (cell type enriched, 2433.8 nCPM)
- FCRL4: (cell type enhanced, 1.6 nCPM)
- IGKV1D-13: (group enriched, 16.2 nCPM)
- MANEA: (cell type enhanced, 129.9 nCPM)
- CLPTM1L: (cell type enhanced, 267.3 nCPM)
- PRDM1: (group enriched, 814.6 nCPM)
- IGLV2-11: (group enriched, 50.5 nCPM)
- SPATS2: (cell type enhanced, 440.6 nCPM)
- NCOA3: (cell type enhanced, 860.5 nCPM)
- BTLA: (cell type enhanced, 32.6 nCPM)
- SLC30A10: (cell type enhanced, 218.5 nCPM)
- EIF2AK4: (cell type enhanced, 345.9 nCPM)
- IGKV5-2 (immunoglobulin kappa variable 5-2): (cell type enriched, 2.5 nCPM)
- BFSP2: (cell type enriched, 148.5 nCPM)
- MYBL2: (cell type enhanced, 117.9 nCPM)
- P2RX5: (cell type enhanced, 1.2 nCPM)
- CD48: (cell type enhanced, 189.4 nCPM)
- ANKRD28: (cell type enhanced, 3063.7 nCPM)
- AC233755.2: (cell type enriched, 27.7 nCPM)
- IGHV3-20: (cell type enriched, 1.7 nCPM)
- IGHV3-64: (cell type enriched, 2.4 nCPM)
- TP53INP1: (cell type enhanced, 471.9 nCPM)
- SIT1: (cell type enhanced, 17.8 nCPM)
- BMF: (cell type enhanced, 34.0 nCPM)
- IGLV1-47 (immunoglobulin lambda variable 1-47): (cell type enriched, 88.9 nCPM)
- FKBP11: (cell type enriched, 1300.2 nCPM)
- IGKV2D-29: (cell type enriched, 35.1 nCPM)
- PIF1: (cell type enhanced, 19.9 nCPM)
- OR10A2: (cell type enhanced, 1.6 nCPM)
- IGHV3-48: (cell type enriched, 15.5 nCPM)
- BCL2L11: (cell type enhanced, 364.2 nCPM)
- JCHAIN: (cell type enriched, 61470.3 nCPM)
- JSRP1: (cell type enhanced, 282.8 nCPM)
- CYBA: (cell type enhanced, 2874.8 nCPM)
- IGHV3-53: (cell type enriched, 1.7 nCPM)
- ENSG00000273047: (cell type enhanced, 7.1 nCPM)
- IGKV1-8: (cell type enriched, 5.1 nCPM)
- TRAF3: (cell type enhanced, 528.1 nCPM)
- IGKV3D-15: (cell type enriched, 2.3 nCPM)
- NLRP14: (cell type enhanced, 5.8 nCPM)
- TPD52: (cell type enhanced, 386.3 nCPM)
- IGLV3-21: (cell type enriched, 83.5 nCPM)
- SUB1: (cell type enhanced, 1720.3 nCPM)
- SLC2A7: (cell type enhanced, 5.9 nCPM)
- RAPGEF1: (cell type enhanced, 1122.2 nCPM)
- SPCS2: (cell type enhanced, 1130.8 nCPM)
- SLC38A5: (cell type enhanced, 71.3 nCPM)
- BMP6: (cell type enhanced, 349.3 nCPM)
- IGHV1-69-2: (cell type enriched, 1.3 nCPM)
- IGKV4-1: (cell type enriched, 892.7 nCPM)
- ZBP1: (cell type enhanced, 180.7 nCPM)
- IGHV1-2: (cell type enriched, 16.9 nCPM)
- IGKV1-17: (group enriched, 9.3 nCPM)
- IGKV3D-20: (group enriched, 13.3 nCPM)
- IGLV8-61: (cell type enriched, 12.8 nCPM)
- PRDX4 (peroxiredoxin 4): (cell type enhanced, 956.0 nCPM)
- GPR15: (group enriched, 24.6 nCPM)
- IGHV3-73: (cell type enriched, 107.5 nCPM)
- LAX1: (cell type enhanced, 103.0 nCPM)
- CRELD2: (cell type enhanced, 364.0 nCPM)
- PLPP5: (cell type enhanced, 303.7 nCPM)
- IGHA1: (cell type enriched, 9025.7 nCPM)
- ST6GALNAC4: (cell type enhanced, 87.0 nCPM)
- IGLV1-44: (group enriched, 23.0 nCPM)
- IL5RA: (cell type enhanced, 39.7 nCPM)
- SDF2L1: (cell type enhanced, 761.6 nCPM)
- TXNDC11: (cell type enhanced, 588.1 nCPM)
- CCR10: (group enriched, 106.5 nCPM)
- C16orf54: (cell type enhanced, 63.3 nCPM)
- IGHV3-74 (immunoglobulin heavy variable 3-74): (cell type enriched, 19.6 nCPM)
- CD180 (CD180 molecule): (cell type enhanced, 50.2 nCPM)
- IGLV2-18: (cell type enriched, 7.4 nCPM)
- NDUFAF6: (cell type enhanced, 525.6 nCPM)
- CREB3L2: (cell type enhanced, 698.4 nCPM)
- IRF4: (cell type enhanced, 360.5 nCPM)
- CCR2: (group enriched, 32.2 nCPM)
- IGHV2-26: (cell type enriched, 1.8 nCPM)
- IGHV1-58: (group enriched, 2.3 nCPM)
- IGLV1-40: (group enriched, 7.5 nCPM)
- CASP10: (cell type enhanced, 137.8 nCPM)
- FCRLA: (cell type enhanced, 15.5 nCPM)
- P2RY10: (cell type enhanced, 64.3 nCPM)
- TNFRSF18: (cell type enhanced, 144.9 nCPM)
- IGKV1-27: (group enriched, 11.3 nCPM)
- RAB30: (cell type enhanced, 211.3 nCPM)
- IGHV7-81: (group enriched, 1.4 nCPM)
- IGLC3 (immunoglobulin lambda constant 3 (Kern-Oz+ marker)): (cell type enriched, 25604.9 nCPM)
- TEX14: (cell type enhanced, 1046.3 nCPM)
- CYSLTR1: (cell type enhanced, 89.5 nCPM)
- IGHV3-33: (cell type enriched, 64.0 nCPM)
- IGKV3-11: (group enriched, 18.8 nCPM)
- IGHV2-70: (cell type enhanced, 2.9 nCPM)
- IGKV1-9: (group enriched, 32.0 nCPM)
- IGKV2-24: (cell type enriched, 1.4 nCPM)
- IGHV4-34: (group enriched, 8.1 nCPM)
- POU2AF1: (cell type enhanced, 538.2 nCPM)
- SEL1L3: (cell type enhanced, 640.3 nCPM)
- IGLV6-57: (cell type enriched, 237.1 nCPM)
- IGKV1D-17: (cell type enriched, 15.6 nCPM)
- IGKV2D-30: (cell type enriched, 4.1 nCPM)
- IGHA2: (cell type enriched, 8042.5 nCPM)
- IGHV3-64D: (group enriched, 2.0 nCPM)
- ISG20: (cell type enhanced, 1104.9 nCPM)
- APOBEC3B: (cell type enhanced, 4.9 nCPM)
- PELI1: (cell type enhanced, 1723.1 nCPM)
- IGLV2-14: (cell type enriched, 179.6 nCPM)
- HLA-DOB: (cell type enhanced, 1.7 nCPM)
- TPTE2: (cell type enhanced, 36.2 nCPM)
- IGHV5-10-1: (cell type enriched, 4.7 nCPM)
- TNFRSF13B: (group enriched, 177.0 nCPM)
- IFNAR2: (cell type enhanced, 73.3 nCPM)
- MZB1: (cell type enriched, 4016.9 nCPM)
- H1-10 (H1.10 linker histone): (cell type enhanced, 702.4 nCPM)
- EDEM1 (ER degradation enhancing alpha-mannosidase like protein 1): (cell type enhanced, 192.2 nCPM)
- IGHV4-39: (group enriched, 26.8 nCPM)
- KCNA2: (cell type enhanced, 17.5 nCPM)
- IGHV3-23: (cell type enriched, 105.1 nCPM)
- IGHV3-11: (group enriched, 12.3 nCPM)
- IGHV3-30: (cell type enriched, 11.3 nCPM)
- IGHV3-21: (cell type enriched, 18.8 nCPM)
- IGHG1: (cell type enriched, 2491.1 nCPM)
- ENSG00000289809: (cell type enhanced, 126.2 nCPM)
- IGKV1-12 (immunoglobulin kappa variable 1-12): (cell type enriched, 47.7 nCPM)
- IGHV3-13: (cell type enriched, 2.7 nCPM)
- BGLAP: (cell type enhanced, 4.8 nCPM)
- PLA2G2D: (group enriched, 12.6 nCPM)
- IGLV4-69: (group enriched, 37.4 nCPM)
- PNOC: (cell type enhanced, 100.4 nCPM)
- IL2RG: (cell type enhanced, 9.3 nCPM)
- IGLV9-49: (group enriched, 4.0 nCPM)
- CYTIP: (cell type enhanced, 515.3 nCPM)
- SPCS3: (cell type enhanced, 825.1 nCPM)
- MYDGF: (cell type enhanced, 792.8 nCPM)
- WDR74: (cell type enhanced, 199.1 nCPM)
- GNG7: (cell type enhanced, 789.3 nCPM)
- ITGB7: (cell type enhanced, 69.6 nCPM)
- IGLV3-16: (cell type enhanced, 1.6 nCPM)
- IGHV3-15: (cell type enriched, 470.3 nCPM)
- HSP90B1: (cell type enhanced, 3857.6 nCPM)
- IGHV4-59: (group enriched, 24.5 nCPM)
- TNFRSF4: (cell type enhanced, 86.0 nCPM)
- NXPE3: (cell type enhanced, 130.9 nCPM)
- IL26: (cell type enhanced, 13.2 nCPM)
- IGLV7-46: (cell type enriched, 18.8 nCPM)
- VOPP1: (cell type enhanced, 728.9 nCPM)
- TERT: (cell type enhanced, 5.4 nCPM)
- IGHV6-1: (cell type enriched, 8.2 nCPM)
- TASL: (cell type enhanced, 61.3 nCPM)
- ICAM2: (cell type enhanced, 136.1 nCPM)
- IGHV4-61: (group enriched, 4.0 nCPM)
- CD70: (cell type enhanced, 36.1 nCPM)
- IGLV4-60: (cell type enriched, 5.5 nCPM)
- IGHV5-51: (cell type enriched, 51.6 nCPM)
- KLHL6 (kelch like family member 6): (cell type enhanced, 284.5 nCPM)
- IGHG2: (cell type enriched, 1009.8 nCPM)
- SSR3: (cell type enhanced, 1030.6 nCPM)
- IGLV3-27: (cell type enriched, 5.3 nCPM)
- IGHV3-49: (cell type enriched, 30.8 nCPM)
- SCGB1D1: (cell type enhanced, 7.9 nCPM)
- IGHV1-46: (group enriched, 10.8 nCPM)
- MIXL1: (group enriched, 16.2 nCPM)
- IGHV3-72: (cell type enriched, 7.6 nCPM)
- IGKV3-20: (cell type enriched, 57.6 nCPM)
- NPIPB2: (group enriched, 39.6 nCPM)
- ABCB9: (cell type enhanced, 134.7 nCPM)
- NOX3: (cell type enhanced, 4.5 nCPM)
- PDK1: (cell type enhanced, 297.8 nCPM)
- TMEM156: (cell type enhanced, 271.0 nCPM)
- BTD (biotinidase): (cell type enhanced, 558.0 nCPM)
- HMCES: (cell type enhanced, 225.9 nCPM)
- TENT5C (terminal nucleotidyltransferase 5C): (group enriched, 737.7 nCPM)
- BRSK1: (cell type enhanced, 26.1 nCPM)
- AC141272.1: (cell type enriched, 1.1 nCPM)
- TRPV3 (transient receptor potential cation channel subfamily V member 3): (cell type enhanced, 34.0 nCPM)
- SLC17A9: (cell type enhanced, 49.6 nCPM)
- IGLV3-10: (group enriched, 18.1 nCPM)
- GLCCI1: (cell type enhanced, 789.3 nCPM)
- IGLV1-51: (group enriched, 7.2 nCPM)
- LY9: (cell type enhanced, 124.2 nCPM)
- MANF: (cell type enhanced, 614.3 nCPM)
- ALDH1L2 (aldehyde dehydrogenase 1 family member L2): (cell type enhanced, 74.7 nCPM)
- KCNA3: (cell type enhanced, 125.1 nCPM)
- IGHV3-7: (cell type enriched, 102.1 nCPM)
- HSH2D: (cell type enhanced, 227.2 nCPM)
- P2RY8: (cell type enhanced, 209.7 nCPM)
- ICAM3: (cell type enhanced, 211.8 nCPM)
- SPAG4: (group enriched, 343.5 nCPM)
- CD27 (CD27 molecule): (cell type enriched, 471.6 nCPM)
- IGHG3: (cell type enriched, 329.1 nCPM)
- IGHV1-69D: (cell type enriched, 25.1 nCPM)
- ATG5: (cell type enhanced, 441.5 nCPM)
- IGHV4-4: (cell type enriched, 32.3 nCPM)
- IGLV5-48: (cell type enriched, 9.8 nCPM)
- ERLEC1: (cell type enhanced, 464.1 nCPM)
- IGLV3-25: (group enriched, 24.0 nCPM)
- FCGR2B (Fc gamma receptor IIb): (cell type enhanced, 72.4 nCPM)
- EAF2: (cell type enhanced, 365.5 nCPM)
- DERL3: (cell type enriched, 800.5 nCPM)
- SP140 (SP140 nuclear body protein): (cell type enhanced, 190.3 nCPM)
- IGKV1-16: (group enriched, 8.1 nCPM)
- TIFA (TRAF interacting protein with forkhead associated domain): (cell type enhanced, 121.2 nCPM)
- IGHV1-18: (cell type enriched, 30.5 nCPM)
- NUGGC (nuclear GTPase, germinal center associated): (group enriched, 150.6 nCPM)
- IGLV3-9: (group enriched, 7.7 nCPM)
- IGLV5-45: (cell type enhanced, 3.9 nCPM)
- IGHV1-3: (group enriched, 5.4 nCPM)
- FBXW7: (cell type enhanced, 1258.6 nCPM)
- IGLV7-43: (cell type enhanced, 1.4 nCPM)
- IGKV1-6: (cell type enriched, 30.5 nCPM)
- IGLL5: (cell type enriched, 4048.5 nCPM)
- IGHV2-5: (group enriched, 14.7 nCPM)
- IGHD: (cell type enriched, 1545.7 nCPM)
- SRM: (cell type enhanced, 336.4 nCPM)
- DUSP5 (dual specificity phosphatase 5): (cell type enhanced, 430.6 nCPM)
- SLAMF1: (cell type enhanced, 133.4 nCPM)
- LSP1: (cell type enhanced, 26.2 nCPM)
- IGKV1-5: (cell type enriched, 164.3 nCPM)
- HYOU1: (cell type enhanced, 36.5 nCPM)
- TMEM107: (cell type enhanced, 179.8 nCPM)
- SEC11C: (cell type enhanced, 1835.8 nCPM)
- CRYBA4: (cell type enhanced, 4.8 nCPM)
- IGHV3-43: (cell type enriched, 29.0 nCPM)
- MEI1: (group enriched, 219.5 nCPM)
- TNFRSF17: (cell type enriched, 566.5 nCPM)
- TOR3A: (cell type enhanced, 168.6 nCPM)
- IKZF3 (IKAROS family zinc finger 3): (group enriched, 207.3 nCPM)
- TXNDC5: (group enriched, 131.2 nCPM)
- IGLC2: (cell type enriched, 62189.1 nCPM)
- PIM2: (cell type enriched, 420.8 nCPM)
- UBE2J1: (cell type enhanced, 780.0 nCPM)
- HSPA13: (cell type enhanced, 126.3 nCPM)
- OSBPL3: (cell type enhanced, 481.0 nCPM)
- CHST2: (cell type enhanced, 65.7 nCPM)
- HERPUD1: (cell type enhanced, 2701.2 nCPM)
- TXNDC15: (cell type enhanced, 283.6 nCPM)
- CD79A: (group enriched, 686.7 nCPM)
- SLAMF7: (group enriched, 395.3 nCPM)
- FCRL5: (cell type enhanced, 350.1 nCPM)
- IGHV1-24: (cell type enhanced, 7.5 nCPM)
- ACOXL: (cell type enhanced, 233.4 nCPM)
- CD38: (cell type enhanced, 469.1 nCPM)
- XBP1: (cell type enhanced, 2196.4 nCPM)
- ZNF215: (cell type enriched, 177.8 nCPM)
- IGHM: (group enriched, 485.8 nCPM)
- ODAPH: (group enriched, 9.3 nCPM)
- DERL1: (cell type enhanced, 255.1 nCPM)
- WNT10A: (cell type enhanced, 28.7 nCPM)
- IGKV2D-24: (cell type enriched, 3.4 nCPM)
- IGHV7-4-1: (cell type enriched, 1.3 nCPM)
- ST6GAL1: (cell type enhanced, 1276.2 nCPM)
- IGLV10-54 (immunoglobulin lambda variable 10-54): (cell type enriched, 13.8 nCPM)
- IGKV1D-16 (immunoglobulin kappa variable 1D-16): (group enriched, 2.4 nCPM)
- IGHG4: (cell type enriched, 120.2 nCPM)
- OR2AG2: (cell type enhanced, 3.2 nCPM)
- IGKV3D-11: (cell type enriched, 6.8 nCPM)
- CD19: (cell type enhanced, 19.5 nCPM)
- NLRP7: (cell type enhanced, 2.2 nCPM)
- IGLV3-1: (cell type enriched, 301.5 nCPM)
- FCRL2: (group enriched, 55.3 nCPM)
- EIF2AK3: (cell type enhanced, 941.1 nCPM)
- IGLV3-19 (immunoglobulin lambda variable 3-19): (group enriched, 32.4 nCPM)
- IGHV3OR15-7: (cell type enriched, 1.3 nCPM)
- IGLV2-8: (cell type enriched, 88.3 nCPM)

Gene class: Elevated expression in Plasma cells (cell type group)
